Set: Mental retardation-polydactyly-uncombable hair
Species: Homo sapiens
Database: Enrichr library Rare Diseases GeneRIF Gene Lists
Set type: genes associated with a disease
Resource: https://www.ncbi.nlm.nih.gov/gene/about-generif

Genes (22):
- SOS1 (SOS Ras/Rac guanine nucleotide exchange factor 1)
- RET (ret proto-oncogene)
- CYP3A7 (cytochrome P450 family 3 subfamily A member 7)
- GSTM1 (glutathione S-transferase mu 1)
- ATP7A (ATPase copper transporting alpha)
- FAAH (fatty acid amide hydrolase)
- SLC6A4 (solute carrier family 6 member 4)
- MPLKIP (M-phase specific PLK1 interacting protein)
- ALX4 (ALX homeobox 4)
- SHOC2 (SHOC2 leucine rich repeat scaffold protein)
- GAN (gigaxonin)
- UBR1 (ubiquitin protein ligase E3 component n-recognin 1)
- ATRX (ATRX chromatin remodeler)
- SATB2 (SATB homeobox 2)
- MAP2K2 (mitogen-activated protein kinase kinase 2)
- CYP3A5 (cytochrome P450 family 3 subfamily A member 5)
- RB1 (RB transcriptional corepressor 1)
- ERCC2 (ERCC excision repair 2, TFIIH core complex helicase subunit)
- AHSG (alpha 2-HS glycoprotein)
- PHF6 (PHD finger protein 6)
- GPX1 (glutathione peroxidase 1)
- TRPS1 (transcriptional repressor GATA binding 1)
